# P00041 Metabotropic glutamate receptor group I pathway

Organism: Mus musculus
Source: miEAA, miRWalk Pathways mature

microRNAs (22):
mmu-miR-223-3p, mmu-miR-149-5p, mmu-miR-34b-5p, mmu-miR-26a-5p, mmu-miR-9-5p, mmu-miR-301b-3p, mmu-miR-124-3p, mmu-miR-19b-3p, mmu-miR-136-5p, mmu-miR-181a-5p, mmu-miR-15a-5p, mmu-miR-451a, mmu-miR-340-5p, mmu-miR-425-5p, mmu-miR-297a-5p, mmu-miR-324-3p, mmu-miR-30e-5p, mmu-miR-190a-5p, mmu-miR-541-5p, mmu-let-7b-5p, mmu-miR-24-3p, mmu-miR-362-5p
